Organism: Homo sapiens
Source: Harmonizome dataset HMDB Metabolites of Enzymes
Set type: metabolite
Association: protein-metabolite associations by manual literature curation
Measurement: association by literature curation

Genes (34):
- PNLIP (pancreatic lipase)
- MOGAT1 (monoacylglycerol O-acyltransferase 1)
- PLB1 (phospholipase B1)
- PNLIPRP1 (pancreatic lipase related protein 1)
- LIPE (lipase E, hormone sensitive type)
- MTTP (microsomal triglyceride transfer protein)
- APOA5 (apolipoprotein A5)
- PNPLA3 (patatin like domain 3, 1-acylglycerol-3-phosphate O-acyltransferase)
- CPT2 (carnitine palmitoyltransferase 2)
- LIPC (lipase C, hepatic type)
- SLC27A1 (solute carrier family 27 member 1)
- P4HB (prolyl 4-hydroxylase subunit beta)
- LIPF (lipase F, gastric type)
- DGAT1 (diacylglycerol O-acyltransferase 1)
- DGAT2 (diacylglycerol O-acyltransferase 2)
- APOB (apolipoprotein B)
- CES1 (carboxylesterase 1)
- APOA4 (apolipoprotein A4)
- APOA1 (apolipoprotein A1)
- PNPLA4 (patatin like domain 4, phospholipase and triacylglycerol lipase)
- CD36 (CD36 molecule (CD36 blood group))
- CPT1B (carnitine palmitoyltransferase 1B)
- MGLL (monoglyceride lipase)
- APOC3 (apolipoprotein C3)
- MOGAT3 (monoacylglycerol O-acyltransferase 3)
- CETP (cholesteryl ester transfer protein)
- LIPA (lipase A, lysosomal acid type)
- CEL (carboxyl ester lipase)
- LPL (lipoprotein lipase)
- MOGAT2 (monoacylglycerol O-acyltransferase 2)
- LIPG (lipase G, endothelial type)
- PNLIPRP2 (pancreatic lipase related protein 2 (gene/pseudogene))
- CPT1A (carnitine palmitoyltransferase 1A)
- APOE (apolipoprotein E)

Gene set: TG(20:3(5Z,8Z,11Z)/22:5(4Z,7Z,10Z,13Z,16Z)/20:5(5Z,8Z,11Z,14Z,17Z))
Link: http://www.hmdb.ca/metabolites/HMDB51279
